Organism: Mus musculus
Source: miEAA, miRBase Seed family mature

microRNAs (1):
- mmu-miR-12203-3p

microRNA set: UGGAAUC
